Organism: Homo sapiens
Source: miEAA, GO Annotations indirect mature

microRNAs (52):
hsa-miR-3120-5p, hsa-miR-4778-5p, hsa-miR-4781-3p, hsa-miR-4251, hsa-miR-515-5p, hsa-miR-6821-5p, hsa-miR-24-3p, hsa-miR-155-5p, hsa-miR-3170, hsa-miR-4740-3p, hsa-miR-6778-3p, hsa-miR-5586-5p, hsa-miR-23a-3p, hsa-miR-4435, hsa-miR-3921, hsa-miR-4267, hsa-miR-6890-5p, hsa-miR-6888-3p, hsa-miR-6855-5p, hsa-miR-365b-5p, hsa-miR-548s, hsa-miR-1268b, hsa-miR-18a-3p, hsa-miR-193b-5p, hsa-miR-197-3p,
hsa-miR-4716-5p, hsa-miR-383-3p, hsa-miR-6761-5p, hsa-miR-6089, hsa-miR-3187-3p, hsa-miR-8052, hsa-miR-136-5p, hsa-miR-7977, hsa-miR-4714-5p, hsa-miR-1292-3p, hsa-let-7e-5p, hsa-miR-4258, hsa-miR-4653-5p, hsa-miR-4269, hsa-miR-4438, hsa-miR-5680, hsa-miR-4329, hsa-miR-4701-5p, hsa-miR-365a-5p, hsa-miR-1268a, hsa-miR-519e-5p, hsa-miR-4743-3p, hsa-miR-588, hsa-miR-4284, hsa-miR-7151-3p,
hsa-miR-6715b-5p, hsa-miR-3199

microRNA set: GMP synthase (glutamine-hydrolyzing) activity (GO:0003922)
